# cellular response to stress

Organism: Gallus gallus
Source: Gene Ontology annotations
Aspect: biological process
Further genes annotated only to more specific terms: 891
Evidence codes: IEA electronic annotation

Any process that results in a change in state or activity of a cell (in terms of movement, secretion, enzyme production, gene expression, etc.) as a result of a stimulus indicating the organism is under stress. The stress is usually, but not necessarily, exogenous (e.g. temperature, humidity, ionizing radiation).

Genes annotated directly: involved in, IEA (14):
A0A8V0X4X8 ATG7 ATM BID DERL1 LOC430766 MAP2K4 OMA1 RAD54B SQSTM1 STUB1 TRIM32 ULK1 VCP

Identifier: GO:0033554
Parent terms: is a response to stress; is a cellular response to stimulus
Child terms with annotated genes: DNA damage response (487); cellular response to starvation (100); regulation of mRNA stability involved in response to stress (1); stress-activated protein kinase signaling cascade (8); neuron projection regeneration (3); cellular response to heat (27); response to endoplasmic reticulum stress (144); cellular response to topologically incorrect protein (63); DNA protection (3); regulation of translation in response to stress (7); cellular response to caloric restriction (1); cellular response to chemical stress (120); cellular response to cold (7); cellular detoxification of nitrogen compound (3); cellular response to hypoxia (38); cellular response to fluid shear stress (5); cellular response to sterol depletion (8); cellular senescence (18); response to mitochondrial depolarisation (4); integrated stress response signaling (13); GDF15-GFRAL signaling pathway (2); stress-induced mitochondrial fusion (2)
